SKF 105854
Homo sapiens, Probes & Drugs

Targets (6):
- ADRA1A (adrenoceptor alpha 1A): biochemical pActivity 5.48; cellular pActivity 5.48
- ADRA1B (adrenoceptor alpha 1B): cellular pActivity 6.11
- ADRA1D (adrenoceptor alpha 1D): antagonist; biochemical pActivity 7.1; cellular pActivity 7.14
- ADRA2A (adrenoceptor alpha 2A): cellular pActivity 7.27
- ADRA2B (adrenoceptor alpha 2B): cellular pActivity 7.85
- ADRA2C (adrenoceptor alpha 2C): cellular pActivity 7.55
